Organism: Mus musculus
Source: Rat Genome Database disease ontology annotations
Evidence codes: IMP mutant phenotype

Genes annotated directly (6):
- Il1r1 (interleukin 1 receptor, type I): IMP PMID:23033384
- Ly96 (lymphocyte antigen 96): IMP PMID:23033384
- Myd88 (myeloid differentiation primary response gene 88): IMP PMID:16926427; IMP PMID:23033384
- Tlr2 (toll-like receptor 2): IMP PMID:16926427; IMP PMID:23841825
- Tlr4 (toll-like receptor 4): IMP PMID:23033384; IMP PMID:23841825
- Tlr5 (toll-like receptor 5): IMP PMID:23033384

Further genes annotated to more specific terms (9):
Cebpb, Icam1, Il10, Il18, Il1b, Il1rn, Il6, Mmp9, Tslp

Disease: Bacterial Keratitis
Bacterial infection of the cornea which can follow from an injury or from wearing contact lenses.
Identifier: DOID:9003321
Parent terms: is a keratitis; is a Bacterial Eye Infections
Child terms with annotated genes: Pseudomonas Aeruginosa Keratitis (11)
